Set: decreased heart rate
Species: Mus musculus (genes given as human orthologs)
Database: Harmonizome dataset MPO Gene-Phenotype Associations
Link: http://www.informatics.jax.org/searches/Phat.cgi?id=MP:0005333
Set type: phenotype
Association: gene-phenotype associations from phenotyping studies of knockout mice
Measurement: association by various assays depending on phenotype

Genes (87):
NUCB2, CLOCK, HEY2, CASQ2, EPHA3, NEDD4L, ADRA1B, KL, NPY1R, IRAG1, THBS1, CACNA1C, NOS3, GBE1, PTS, AGTR1, CACNA1D, AKAP10, PIK3CB, EFNA1, ACE, VEGFA, NCOR1, KCNA1, MEF2A,
CALCB, SMN1, ACADVL, KEL, ADIPOQ, IGHMBP2, PZP, GJA1, RXRA, PPARGC1A, SYNE1, SCN1A, DDC, HDAC2, KCNH2, HCN4, NPAS2, SLC8A1, PPARG, LEPR, SH3PXD2B, SCN5A, BMP10, EPAS1, NTF3,
PIK3C3, ARID1A, CACNA1G, FOXP1, NDUFS4, DLL1, POPDC2, ZRANB2, CDH23, RGS6, FFAR3, CACNA2D2, THRA, MC2R, LMNA, RYR2, ACE2, GLA, TBX3, PPARGC1B, TGFB1, ITGB3, TEAD1, TH, DDAH1,
LAMA4, BRAF, ZFPM2, PDC, SP4, SLC30A5, NRG1, SCN10A, SHOX2, BMAL1, POPDC1, GNAI2
